# POU3F4 (POU class 3 homeobox 4)

Organism: Homo sapiens
Source: ChEA3 tissue library, brain
Content: genes co-expressed with the factor in samples of this tissue

Co-expressed genes (300):
HES6 TRAJ37 MTND5P34 RP11-507A3.1 RPS28P8 IGLV3-7 TRAJ20 TRBV22OR9-2 TRAJ18 RP4-813F11.3 IGLJ6 TRAJ25 MRPS35P2 TRAJ9 FTLP18 CTD-2331H12.9 TRAJ24 RP5-824H1.1 RP11-225B17.1 RP11-313I2.6 RP1-81D8.6 AP000350.8 IGLJ5 PRR20FP CT47A6
RP11-100N3.2 RP11-118E9.1 RPL35AP12 CDY2B CTD-3073N11.7 RP1-197O17.3 AC006445.1 OR51H2P RP4-562D20.2 RP11-744J10.2 LL22NC03-24A12.8 RP11-373F14.1 USP9YP15 RP11-366N18.5 RP11-700E23.3 RP11-485B17.12 IGKV1OR2-11 IGKV1OR2-9 RP11-524L6.3 TAAR7P RAB9AP1 RAB9AP3 RP11-510N19.3 RP11-408E5.8 RP11-378N18.1
RP11-677O4.5 RP11-429G17.2 RPL7AP13 RP6-166C19.17 RP6-166C19.20 RPL18AP17 RP11-373F14.2 OR51A2 RP11-73B8.3 IGHV1-68 RP11-539E17.3 RP1-249C1.1 RP1-300I2.3 CH17-60O17.4 IGHV3-54 IGKV2D-36 GS1-388B5.8 RP1-43O17.2 RP11-428F18.2 CTD-3216D2.4 IGLJ4 RP11-228O6.2 DASS-397D15.5 RP11-417P24.1 CTD-2358C21.2
TSPY16P IGHV3-65 RP11-413N13.1 RP11-395E19.5 RP11-147B8.3 RP11-1437A8.2 KRT18P53 RP11-651H2.1 ELOCP12 ELOCP6 AC078974.2 IGHD2OR15-2A IGHD2OR15-2B IGHV1-14 IGLV3-30 AC005042.1 AC006499.9 AC008622.1 AC010518.2 AC011380.1 AC012363.1 AC016734.1 AC022210.1 AC026449.1 AC055866.1
AC063956.1 AC063956.2 AC069499.1 AC073130.2 AC098784.1 AC104581.1 AC105009.1 AL135842.1 AL138751.1 AL158839.1 AL162426.1 AL356135.1 AP001888.1 CH17-184J24.5 CR759815.1 CR847794.1 CT476828.15 CT476828.7 CT476828.8 GU182339.12 GU182339.6 GU182343.5 GU182347.12 GU182352.6 GU182354.3
GU182354.5 GU182358.3 IGHD1-1 IGHD1-14 IGHD1-20 IGHD1-26 IGHD1-7 IGHD1OR15-1A IGHD1OR15-1B IGHD2-15 IGHD2-2 IGHD2-21 IGHD2-8 IGHD3-16 IGHD3-22 IGHD3-3 IGHD3-9 IGHD4-11 IGHD4-17 IGHD4-23 IGHD4-4 IGHD4OR15-4A IGHD4OR15-4B IGHD5-12 IGHD5-18
IGHD5-24 IGHD5-5 IGHD5OR15-5A IGHD5OR15-5B IGHD6-13 IGHD6-19 IGHD6-25 IGHD6-6 IGHD7-27 IGHVIII-22-2 MICG NMTRS-TGA3-1 RP1-66C13.2 RP11-145M9.2 RP11-157B13.10 RP11-324E6.8 RP11-467N20.8 RP4-655C5.7 RP6-166C19.18 RP6-166C19.23 TEX28P1 TEX28P2 TRBD1 TRDD1 TRDD2
TRDD3 USP9YP24 VN1R105P WI2-1043J20.1 XXBAC-BCX105G6.11 ZNF736P12Y GU182353.5 GU182355.5 IGHJ1P TSPY21P GU182360.3 RP11-163I18.2 ELOCP35 RP11-864G5.7 TRAJ59 RP11-586K12.7 AL049872.1 MTND3P20 RP5-1014O16.9 IGHV1-12 IGKV2-4 AC018902.1 IGKV2-36 RP11-564H18.1 ZYXP1
RP11-434J24.3 IGLV3-6 MTND1P7 RP11-453N3.7 RP5-1004I9.2 AC007322.5 RP5-1021I20.7 REXO1L9P CH17-184J24.3 CH17-184J24.4 CH17-220P3.1 CH17-220P3.2 CH17-220P3.3 TSPY18P TSPY19P RP11-56L13.6 AC015818.6 IGLV3-26 TRBJ2-1 RPL37P21 RP11-390C19.1 RP11-428G5.4 MTND1P1 RP11-552E4.4 RP11-468N14.3
RP11-27G13.5 RP11-548K12.11 PPBPP1 LCE3B IGHVII-67-1 RP11-726G23.6 IGHV3-75 AC009121.1 IGHVII-65-1 RP11-790L1.3 RP5-1193P9.2 IGHVIII-26-1 ELOCP15 ELOCP8 SPRR2C RP11-443C10.3 RFPL4AP7 RP11-324E6.4 RP11-303G3.10 AC010518.3 CH17-60O17.6 GU182357.5 LL22NC03-102D1.16 IGHVIII-67-3 RP11-232A1.2
RP11-492L8.1 TRAJ50 LL22NC03-48A11.14 GU182338.2 IGHJ2P MTND2P3 PLCE1P1 KRTAP9-10P HSFY7P HSFY8P RP11-370P15.1 IGLVV-66 RP3-433G13.1 IGKV3D-31 RP11-790I12.3 RP11-736K12.1 RP11-726G23.3 ZNF736P4Y CTD-2526L21.2 RP3-380C13.2 GS1-466O4.2 AC006070.12 RP13-77O11.12 RP11-473E1.1 AC010655.1
UBE2V1P12 RCC2P2 AC006366.3 ELOCP13 IGHV1OR16-2 IGLVI-20 USP9YP17 IGKV3-31 AC003958.6 TSPY25P HSFY6P IGLV3-17 RP11-643N23.1 AC004386.3 RP11-143N13.4 RP11-575N15.1 DUX4L1 DUX4L2 DUX4L3 DUX4L5 DUX4L6 PTP4A1P5 PHKG1P4 RP11-499P1.1 TRAPPC2P5
